Organism: Mus musculus
Source: miEAA, miRPathDB GO Biological process mature

microRNAs (1):
mmu-miR-501-5p

microRNA set: regulation of epithelial to mesenchymal transition
